GO term: cholecystokinin signaling pathway
Species: Canis lupus familiaris
Database: Gene Ontology annotations
Description: A G protein-coupled receptor signaling pathway initiated by cholecystokinin binding to its receptor on the surface of a target cell, and ending with the regulation of a downstream cellular process, e.g. transcription.
Identifier: GO:0038188
Synonyms: CCK signaling
Parent terms: is a G protein-coupled receptor signaling pathway
Aspect: biological process
Evidence codes: IEA electronic annotation

Genes annotated directly (3):
- CCK (cholecystokinin): involved in, IEA
- CCKAR (cholecystokinin A receptor): involved in, IEA
- CCKBR (cholecystokinin B receptor): involved in, IEA
